Organism: Homo sapiens
Source: DGIdb

Targets (11):
- UGT1A1 (UDP glucuronosyltransferase family 1 member A1): PharmGKB
- RAB9A (RAB9A, member RAS oncogene family): DTC
- STS (steroid sulfatase): TTD
- HPGD (15-hydroxyprostaglandin dehydrogenase): DTC
- PKM (pyruvate kinase M1/2): DTC
- TRPV2 (transient receptor potential cation channel subfamily V member 2): blocker; GuideToPharmacology
- NPC1 (NPC intracellular cholesterol transporter 1): DTC
- ARSA (arylsulfatase A): DTC
- TP53 (tumor protein p53): DTC
- ATAD5 (ATPase family AAA domain containing 5): DTC
- HRH1 (histamine receptor H1): TTD

Compound: TRANILAST
